# Ranitidine Action Pathway

Organism: Rattus norvegicus
Source: SMPDB, Enrichment Map gene sets
Note: members projected from human orthologs

Genes (9):
- Atp4a (ATPase H+/K+ transporting subunit alpha)
- Atp4b (ATPase H+/K+ transporting subunit beta)
- Ca1 (carbonic anhydrase 1)
- Cckbr (cholecystokinin B receptor)
- Chrm3 (cholinergic receptor, muscarinic 3)
- Clic2 (CLIC family member 2)
- Gast (gastrin)
- Sst (somatostatin)
- Sstr4 (somatostatin receptor 4)

Identifier: SMP0000230
